Organism: Homo sapiens
Source: Enrichr library Rare Diseases GeneRIF Gene Lists
Set type: genes associated with a disease
Resource: https://www.ncbi.nlm.nih.gov/gene/about-generif

Genes (186):
CCL11, GRN, TNFSF12, C4B, DNASE1L3, TRAF3IP2, BLK, NOS3, IL6, CD72, MMP3, MIR499A, FAS, TNFRSF18, MBL2, FCRL3, TLR2, LEP, HLA-DPB1, MIR155, TLR7, SEMA4D, NLRP3, NOX4, IL33,
HMOX1, CD274, PSORS1C1, TNFRSF11B, COMP, CYP3A4, RPLP0, TLR8, CRP, CXCL8, HLA-DRB1, NLRP1, ANGPT2, SOCS1, CD44, RETN, STAT3, FCGR2A, TNFRSF1A, CAMP, CCR6, TNFAIP3, IL4, ADIPOQ, IFNB1,
ITGAM, FLI1, IL20, PON1, CCN2, BANK1, IFNG, C3, TRAF6, ERAP1, SIGLEC1, CYP3A5, TNF, IL1A, SSB, TLR4, TREX1, MMP1, IL12B, PDCD1, IL12A, TNFSF4, IRAK1, PSTPIP1, TNFSF15,
ABCB1, CAV1, PPP2CA, SPP1, C4A, MIR30A, SERPINE1, EBI3, IFNA2, PXK, PTPN2, VCAM1, S100A9, CTLA4, PADI4, IKZF3, MIF, MIR142, NFKB1, IRF5, B2M, ETS1, PTX3, PNP, NOD2,
PRDM1, ACP5, MCAM, COL2A1, IL17A, FOXP3, CD40LG, VDR, TNFRSF6B, TNFSF11, IFI16, CR2, CD163, TNFSF13B, LTA, IRF8, CDH11, TSLP, STAT1, EDNRA, IL9, STAT4, CSK, TNNT2, CXCL13,
CD24, DNMT1, HMGB1, TGFB1, TNIP1, FCGR3A, VEGFA, HLA-G, CHRM3, IL1RN, IL10, IL21, IL2, IL33R, AGER, TNFSF10, S100A8, HIF1A, MTHFR, IL18, HLA-DQB1, TNFSF13, XRCC5, CCL2, CYBB,
DKK1, CENPA, TP53, CXCL10, SEMA3A, CX3CL1, CD27, UBE2L3, RO60, HLA-B, APLN, PTPRC, IL23R, CD28, COL18A1, PTPN22, IFIH1, LACC1, MIR146A, ESR1, SAA1, ARID3A, MMP9, CD40, IL1B,
TRIM21, CENPB, TYK2, MEFV, MECP2, FCGR3B, MAPK1, MMP13, TLR9, IFNA1, CD226

Gene list: Polyarthritis systemic
